Organism: Nakaseomyces glabratus CBS 138
Source: Gene Ontology annotations
Aspect: molecular function
Evidence codes: IEA electronic annotation

Genes annotated directly: enables, IEA (14):
RPB1, CAGL0H03509g, CAGL0J00869g, CAGL0J01848g, CAGL0B04125g, CAGL0H08415g, CAGL0L02849g, CAGL0J04070g, CAGL0L11660g, CAGL0G06974g, CAGL0F00561g, CAGL0E02453g, CAGL0E05500g, CAGL0J02420g

Genes annotated directly: enables, IEA | contributes to, IEA (6):
CAGL0G05874g, CAGL0G10043g, CAGL0I07799g, CAGL0L02799g, CAGL0L03872g, RPB2

GO term: DNA-directed RNA polymerase activity
Catalysis of the reaction: nucleoside triphosphate + RNA(n) = diphosphate + RNA(n+1). Utilizes a DNA template, i.e. the catalysis of DNA-template-directed extension of the 3'-end of an RNA strand by one nucleotide at a time. Can initiate a chain 'de novo'.
Identifier: GO:0003899
Parent terms: is a 5'-3' RNA polymerase activity
